Organism: Mycobacterium tuberculosis H37Rv
Source: iModulonDB, dataset modulome
Method: independent component analysis of an RNA expression compendium
Expression variance explained: 1.23%

Member genes:
- Rv0140: hypothetical protein [Function unknown]
- Rv0142: hypothetical protein [Replication, recombination and repair]
- thiX (Rv0816c): thioredoxin ThiX [Energy production and conversion]
- trxB1 (Rv1471): thioredoxin [Post-translational modification, protein turnover,and chaperones]
- papA4 (Rv1528c): polyketide synthase associated protein PapA [Secondary metabolites biosynthesis, transport, and catabolism]
- Rv1673c: hypothetical protein [Amino acid transport and metabolism]
- furA (Rv1909c): ferric uptake regulation protein FurA [Inorganic ion transport and metabolism]
- PPE37 (Rv2123): PPE family protein PPE37 [Cell motility]
- cysW (Rv2398c): sulfate ABC transporter permease CysW [Inorganic ion transport and metabolism]
- cysT (Rv2399c): sulfate ABC transporter permease CysT [Post-translational modification, protein turnover,and chaperones]
- Rv2466c: hypothetical protein [Secondary metabolites biosynthesis, transport, and catabolism]
- Rv3054c: hypothetical protein [Function unknown]
- Rv3463: hypothetical protein [Energy production and conversion]
- Rv3839: hypothetical protein [Function unknown]
- Rv3840: transcriptional regulator [Transcription]
- whiB6 (Rv3862c): transcriptional regulator WhiB6 [Function unknown]

iModulon: WhiB4/IdeR iModulon
Regulator: whiB4 or ideR
Function: iModulon that maps to the union of the Rv3681c and Rv2711 regulons
Category: Redox
Overlap with the known regulon: precision 23%, recall 38%
